microRNA: gga-miR-12277-5p
Species: Gallus gallus
Database: miRDB v6.0
Method: targets predicted by MirTarget, scored from 50 to 100; a score above 80 is most likely real

Predicted targets, score 90 to 100 (1):
- SRSF4 (serine and arginine rich splicing factor 4)

Transcript models since retired from RefSeq, score 80 or more (2):
XM_015272947 XM_015272948
